Epithelial cell, Cortical thymus
Homo sapiens, CellMarker 2.0

Cell Ontology: CL:0000066
Papers: CD90 Marks a Mesenchymal Program in Human Thymic Epithelial Cells In Vitro and In Vivo. Frontiers in immunology 2022 (PMID 35371075)
Tissue: Cortical thymus
Condition: normal

Marker genes (2):
- LY75 (lymphocyte antigen 75): reported as CD205; experiment (PMID 35371075)
- PBSM11: experiment (PMID 35371075)
